Relations of Homo sapiens BOLL in curated interaction databases, through Pathway Commons

BOLL interacts with ACY1 (IntAct/BioGRID) [PMID 26186194, 28514442, 33961781]; AGRN (IntAct/BioGRID) [PMID 32296183]; ARHGEF16 (IntAct) [PMID 32296183]; ARID5A (IntAct/BioGRID) [PMID 32296183]; ATXN2L (IntAct/BioGRID) [PMID 32296183]; C1orf94 (IntAct/BioGRID) [PMID 25416956, 32296183]; CBX2 (IntAct/BioGRID) [PMID 32296183]; CDC20B (IntAct/BioGRID) [PMID 26186194, 28514442, 33961781]; DAZ1 (IntAct/BioGRID/HPRD) [PMID 11390979, 12511597]; DAZ4 (HPRD) [PMID 12511597]; DAZL (IntAct) [PMID 15806553]; DCANP1 (IntAct/BioGRID) [PMID 32296183]; EHHADH (IntAct/BioGRID) [PMID 32296183]; FAM168A (IntAct/BioGRID) [PMID 32296183]; FOXD4L1 (IntAct/BioGRID) [PMID 32296183]; HNRNPLL (IntAct/BioGRID) [PMID 25416956, 31515488]; HYAL3 (IntAct/BioGRID) [PMID 32296183]; HYPK (BioGRID) [PMID 32296183]; INO80B (IntAct/BioGRID) [PMID 32296183]; KRTAP19-3 (IntAct/BioGRID) [PMID 32296183]; LASP1 (IntAct) [PMID 32296183]; MISP (IntAct) [PMID 32296183]; NAF1 (IntAct/BioGRID) [PMID 32296183]; NPBWR2 (IntAct/BioGRID) [PMID 25416956]; PATZ1 (IntAct/BioGRID) [PMID 32296183].
BOLL interacts with PHF1 (IntAct/BioGRID) [PMID 32296183]; POGZ (IntAct/BioGRID) [PMID 32296183]; POM121 (IntAct/BioGRID) [PMID 32296183]; POM121C (BioGRID) [PMID 32296183]; PRR34 (IntAct/BioGRID) [PMID 32296183]; PUM2 (IntAct) [PMID 15806553]; RBFOX2 (IntAct/BioGRID) [PMID 25416956, 31515488, 32296183]; RBPMS (IntAct/BioGRID) [PMID 25416956]; RBPMS2 (IntAct/BioGRID) [PMID 32296183]; RHOXF2 (IntAct/BioGRID) [PMID 32296183]; RNF166 (BioGRID) [PMID 33961781]; SEMA3B (IntAct/BioGRID) [PMID 32296183]; SERF2 (IntAct/BioGRID) [PMID 25416956, 31515488]; SNRPC (IntAct/BioGRID) [PMID 32296183]; SPMIP2 (IntAct/BioGRID) [PMID 32296183]; SYCE1L (BioGRID) [PMID 32296183]; TCEA2 (IntAct/BioGRID) [PMID 32296183]; TFG (IntAct/BioGRID) [PMID 25416956, 32296183]; TUBA8 (BioGRID) [PMID 32296183]; UBA5 (IntAct/BioGRID) [PMID 26186194, 28514442, 33961781]; ZBTB32 (IntAct/BioGRID) [PMID 32296183]; ZC3H10 (IntAct/BioGRID) [PMID 32296183]; ZNF385C (IntAct/BioGRID) [PMID 25416956, 32296183, 32814053].